# negative regulation of calcium ion import across plasma membrane

Organism: Mus musculus
Source: Gene Ontology annotations
Aspect: biological process
Evidence codes: ISO sequence orthology; NAS non-traceable author statement

Any process that stops, prevents or reduces the frequency, rate or extent of calcium ion import across plasma membrane.

Genes annotated directly (6):
- Cav1 (caveolin 1, caveolae protein): involved in, ISO
- Ppp3ca (protein phosphatase 3, catalytic subunit, alpha isoform): involved in, NAS PMID:17640527
- Ppp3cb (protein phosphatase 3, catalytic subunit, beta isoform): involved in, NAS PMID:17640527
- Ppp3cc (protein phosphatase 3, catalytic subunit, gamma isoform): involved in, NAS PMID:17640527
- Ppp3r1 (protein phosphatase 3, regulatory subunit B, alpha isoform (calcineurin B, type I)): involved in, NAS PMID:17640527
- Ppp3r2 (protein phosphatase 3, regulatory subunit B, alpha isoform (calcineurin B, type II)): involved in, NAS PMID:17640527

Complexes and other annotated entities (5):
- Calcineurin-Calmodulin complex, alpha-R1 variant: involved in, NAS PMID:17640527
- Calcineurin-Calmodulin complex, alpha-R2 variant: involved in, NAS PMID:17640527
- Calcineurin-Calmodulin complex, beta-R1 variant: involved in, NAS PMID:17640527
- Calcineurin-Calmodulin complex, gamma-R1 variant: involved in, NAS PMID:17640527
- Calcineurin-Calmodulin complex, gamma-R2 variant: involved in, NAS PMID:17640527

Identifier: GO:1905949
Synonyms: down regulation of calcium ion import across plasma membrane; down-regulation of calcium ion import across plasma membrane; downregulation of calcium ion import across plasma membrane
Parent terms: is a negative regulation of calcium ion import; is a negative regulation of calcium ion transmembrane transport; is a regulation of calcium ion import across plasma membrane
Regulates: negatively regulates calcium ion import across plasma membrane
